Chronic Thromboembolic Pulmonary Hypertension
Homo sapiens, Harmonizome dataset DisGeNET Gene-Disease Associations

Link: https://www.disgenet.org/browser/0/1/0/C2363973
Set type: disease
Association: gene-disease associations curated from genetic association studies
Measurement: genetic association by data aggregation from genome-wide association and other genetic association studies

Genes (66):
ACE, ADAMTS13, ADIPOQ, AGT, ALB, BCL2, BMPR2, CASP3, CCL2, CD34, CD40LG, CD6, CDH5, CPB2, CRP, CXCL10, DST, EDN1, EPHA2, EXD2, F2R, F3, F5, F8, FCGR3A,
FCGR3B, FOXO1, HGF, HIF1A, HLA-B, HLA-DPB1, HP, HTR2A, ICAM1, KDR, MGP, MMP2, MPO, MTOR, MUC6, NCAM1, NFKBIL1, NOS3, NOX1, NOX4, NPPB, PAFAH1B1, PAH, PDE5A, PDGFRB,
PDPN, PECAM1, PHAX, PPIA, PROM1, PTGIR, PTGIS, REN, ROCK2, SLC6A4, SPP1, TBX1, TGFB1, TGFBR1, THBD, TNF
